HMC18
Homo sapiens, Harmonizome dataset CCLE Cell Line Gene Mutation Profiles

cell line derived from breast (Cancer Cell Line Encyclopedia)

Set type: cell line
Association: gene-cell line associations by mutation of gene in cell line
Measurement: gene mutation by hybrid capture sequencing

Genes (99):
- STAT5A (signal transducer and activator of transcription 5A)
- RGL1 (ral guanine nucleotide dissociation stimulator like 1)
- DAPK1 (death associated protein kinase 1)
- CACNB2 (calcium voltage-gated channel auxiliary subunit beta 2)
- STK31 (serine/threonine kinase 31)
- MAML3 (mastermind like transcriptional coactivator 3)
- NIN (ninein)
- NDE1 (nudE neurodevelopment protein 1)
- CSPG4 (chondroitin sulfate proteoglycan 4)
- GLI2 (GLI family zinc finger 2)
- TP53 (tumor protein p53)
- MFSD2A (MFSD2 lysolipid transporter A, lysophospholipid)
- TIMP3 (TIMP metallopeptidase inhibitor 3)
- CHIC2 (cysteine rich hydrophobic domain 2)
- TMEM123 (transmembrane protein 123)
- PTK6 (protein tyrosine kinase 6)
- PRKD3 (protein kinase D3)
- RELA (RELA proto-oncogene, NF-kB subunit)
- FN1 (fibronectin 1)
- CLTCL1 (clathrin heavy chain like 1)
- AKAP12 (A-kinase anchoring protein 12)
- CD79B (CD79b molecule)
- HIF1A (hypoxia inducible factor 1 subunit alpha)
- CEP43 (centrosomal protein 43)
- VEGFC (vascular endothelial growth factor C)
- NCAM1 (neural cell adhesion molecule 1)
- EIF4B (eukaryotic translation initiation factor 4B)
- KRAS (KRas proto-oncogene, GTPase)
- TRPS1 (transcriptional repressor GATA binding 1)
- LATS1 (large tumor suppressor kinase 1)
- RABEP1 (rabaptin, RAB GTPase binding effector protein 1)
- NR1H2 (nuclear receptor subfamily 1 group H member 2)
- DDX6 (DEAD-box helicase 6)
- NFIA (nuclear factor I A)
- FLI1 (Fli-1 proto-oncogene, ETS transcription factor)
- MYLK (myosin light chain kinase)
- ALPK2 (alpha kinase 2)
- GCNT2 (glucosaminyl (N-acetyl) transferase 2 (I blood group))
- DOCK3 (dedicator of cytokinesis 3)
- CREB3L2 (cAMP responsive element binding protein 3 like 2)
- KLF6 (KLF transcription factor 6)
- MAP3K14 (mitogen-activated protein kinase kinase kinase 14)
- TNFSF10 (TNF superfamily member 10)
- MLLT3 (MLLT3 super elongation complex subunit)
- MAP3K5 (mitogen-activated protein kinase kinase kinase 5)
- PRKCA (protein kinase C alpha)
- AAK1 (AP2 associated kinase 1)
- CDK2 (cyclin dependent kinase 2)
- TRPM6 (transient receptor potential cation channel subfamily M member 6)
- VPS13B (vacuolar protein sorting 13 homolog B)
- DYRK1A (dual specificity tyrosine phosphorylation regulated kinase 1A)
- STRN4 (striatin 4)
- GRIA3 (glutamate ionotropic receptor AMPA type subunit 3)
- PRKDC (protein kinase, DNA-activated, catalytic subunit)
- RECQL4 (RecQ like helicase 4)
- ADGRG4 (adhesion G protein-coupled receptor G4)
- SPEG (striated muscle enriched protein kinase)
- ARFGEF1 (ARF guanine nucleotide exchange factor 1)
- RAG1 (recombination activating 1)
- MPPED2 (metallophosphoesterase domain containing 2)
- HNF1A (HNF1 homeobox A)
- TSC2 (TSC complex subunit 2)
- MAF (MAF bZIP transcription factor)
- MAP3K1 (mitogen-activated protein kinase kinase kinase 1)
- AURKC (aurora kinase C)
- MMP1 (matrix metallopeptidase 1)
- NPAP1 (nuclear pore associated protein 1)
- LRP1B (LDL receptor related protein 1B)
- MAML2 (mastermind like transcriptional coactivator 2)
- LATS2 (large tumor suppressor kinase 2)
- BCR (BCR activator of RhoGEF and GTPase)
- TLK1 (tousled like kinase 1)
- ARAF (A-Raf proto-oncogene, serine/threonine kinase)
- PDGFRA (platelet derived growth factor receptor alpha)
- NUP98 (nucleoporin 98 and 96 precursor)
- CYP2B6 (cytochrome P450 family 2 subfamily B member 6)
- CHRNA5 (cholinergic receptor nicotinic alpha 5 subunit)
- ERBB3 (erb-b2 receptor tyrosine kinase 3)
- ITGA10 (integrin subunit alpha 10)
- ZBTB16 (zinc finger and BTB domain containing 16)
- PDE4DIP (phosphodiesterase 4D interacting protein)
- ADAM28 (ADAM metallopeptidase domain 28)
- SIK1 (salt inducible kinase 1)
- MYD88 (MYD88 innate immune signal transduction adaptor)
- XIAP (X-linked inhibitor of apoptosis)
- PAPPA (pappalysin 1)
- MAP3K4 (mitogen-activated protein kinase kinase kinase 4)
- GUCY2C (guanylate cyclase 2C)
- CSMD3 (CUB and Sushi multiple domains 3)
- RPS6KL1 (ribosomal protein S6 kinase like 1)
- LMTK1 (lemur tail kinase 1)
- MEF2A (myocyte enhancer factor 2A)
- EGF (epidermal growth factor)
- KAT6B (lysine acetyltransferase 6B)
- KDR (kinase insert domain receptor)
- FMN2 (formin 2)
- ALPK1 (alpha kinase 1)
- TTN (titin)
- ILK (integrin linked kinase)
